Continuous spikes and waves during sleep ORPHA:725
Homo sapiens, Enrichr library Orphanet Augmented 2021

Set type: genes associated with a disease
Resource: http://www.orphadata.org/

Genes (102):
- ADCY2 (adenylate cyclase 2)
- AMER2 (APC membrane recruitment protein 2)
- AMER3 (APC membrane recruitment protein 3)
- ANKS1B (ankyrin repeat and sterile alpha motif domain containing 1B)
- AP3B2 (adaptor related protein complex 3 subunit beta 2)
- ASTN1 (astrotactin 1)
- ATCAY (ATCAY kinesin light chain interacting caytaxin)
- ATP1B2 (ATPase Na+/K+ transporting subunit beta 2)
- CA10 (carbonic anhydrase 10 (inactive))
- CACNA1A (calcium voltage-gated channel subunit alpha1 A)
- CACNG2 (calcium voltage-gated channel auxiliary subunit gamma 2)
- CACNG3 (calcium voltage-gated channel auxiliary subunit gamma 3)
- CADPS (calcium dependent secretion activator)
- CAMK2A (calcium/calmodulin dependent protein kinase II alpha)
- CELF4 (CUGBP Elav-like family member 4)
- CLVS2 (clavesin 2)
- CNTN2 (contactin 2)
- CNTNAP5 (contactin associated protein family member 5)
- CTNNA2 (catenin alpha 2)
- CYP46A1 (cytochrome P450 family 46 subfamily A member 1)
- DDX25 (DEAD-box helicase 25)
- DGKB (diacylglycerol kinase beta)
- DIRAS2 (DIRAS family GTPase 2)
- DLGAP1 (DLG associated protein 1)
- DPP6 (dipeptidyl peptidase like 6)
- ELAVL3 (ELAV like RNA binding protein 3)
- FAM135B (family with sequence similarity 135 member B)
- FRRS1L (ferric chelate reductase 1 like)
- FUT9 (fucosyltransferase 9)
- GABRA1 (gamma-aminobutyric acid type A receptor subunit alpha1)
- GABRB2 (gamma-aminobutyric acid type A receptor subunit beta2)
- GABRG2 (gamma-aminobutyric acid type A receptor subunit gamma2)
- GAD2 (glutamate decarboxylase 2)
- GALNT17 (polypeptide N-acetylgalactosaminyltransferase 17)
- GDAP1L1 (ganglioside induced differentiation associated protein 1 like 1)
- GFAP (glial fibrillary acidic protein)
- GRIA1 (glutamate ionotropic receptor AMPA type subunit 1)
- GRIA2 (glutamate ionotropic receptor AMPA type subunit 2)
- GRIA4 (glutamate ionotropic receptor AMPA type subunit 4)
- GRIN2A (glutamate ionotropic receptor NMDA type subunit 2A)
- GRIN2B (glutamate ionotropic receptor NMDA type subunit 2B)
- GRM1 (glutamate metabotropic receptor 1)
- GRM3 (glutamate metabotropic receptor 3)
- GRM5 (glutamate metabotropic receptor 5)
- HCN1 (hyperpolarization activated cyclic nucleotide gated potassium channel 1)
- HTR5A (5-hydroxytryptamine receptor 5A)
- KCNA1 (potassium voltage-gated channel subfamily A member 1)
- KCNB1 (potassium voltage-gated channel subfamily B member 1)
- KCNJ6 (potassium inwardly rectifying channel subfamily J member 6)
- KCNJ9 (potassium inwardly rectifying channel subfamily J member 9)
- LGI1 (leucine rich glioma inactivated 1)
- LRRTM3 (leucine rich repeat transmembrane neuronal 3)
- LSAMP (limbic system associated membrane protein)
- MAGI2 (membrane associated guanylate kinase, WW and PDZ domain containing 2)
- MCF2L2 (MCF.2 cell line derived transforming sequence-like 2)
- MMD2 (monocyte to macrophage differentiation associated 2)
- MYT1L (myelin transcription factor 1 like)
- NCAN (neurocan)
- NEGR1 (neuronal growth regulator 1)
- NRXN1 (neurexin 1)
- NSG2 (neuronal vesicle trafficking associated 2)
- NTRK3 (neurotrophic receptor tyrosine kinase 3)
- OPCML (opioid binding protein/cell adhesion molecule like)
- PAK3 (p21 (RAC1) activated kinase 3)
- PAK5 (p21 (RAC1) activated kinase 5)
- PCSK2 (proprotein convertase subtilisin/kexin type 2)
- PMP2 (peripheral myelin protein 2)
- PTPN5 (protein tyrosine phosphatase non-receptor type 5)
- RBFOX1 (RNA binding fox-1 homolog 1)
- RBFOX3 (RNA binding fox-1 homolog 3)
- RIMS2 (regulating synaptic membrane exocytosis 2)
- SCG3 (secretogranin III)
- SCN1A (sodium voltage-gated channel alpha subunit 1)
- SCN2B (sodium voltage-gated channel beta subunit 2)
- SCN3B (sodium voltage-gated channel beta subunit 3)
- SLC1A2 (solute carrier family 1 member 2)
- SLC24A2 (solute carrier family 24 member 2)
- SLC7A14 (solute carrier family 7 member 14)
- SLITRK1 (SLIT and NTRK like family member 1)
- SLITRK2 (SLIT and NTRK like family member 2)
- SNTG1 (syntrophin gamma 1)
- SPHKAP (SPHK1 interactor, AKAP domain containing)
- SRRM4 (serine/arginine repetitive matrix 4)
- ST8SIA3 (ST8 alpha-N-acetyl-neuraminide alpha-2,8-sialyltransferase 3)
- STMN4 (stathmin 4)
- SV2B (synaptic vesicle glycoprotein 2B)
- SVOP (SV2 related protein)
- SYNPR (synaptoporin)
- SYT16 (synaptotagmin 16)
- TCEAL5 (transcription elongation factor A like 5)
- TCEAL6 (transcription elongation factor A like 6)
- TMEM130 (transmembrane protein 130)
- TMEM132B (transmembrane protein 132B)
- TMEM196 (transmembrane protein 196)
- TNR (tenascin R)
- TRPM3 (transient receptor potential cation channel subfamily M member 3)
- TTYH1 (tweety family member 1)
- UNC79 (unc-79 subunit of NALCN channel complex)
- UNC80 (unc-80 subunit of NALCN channel complex)
- VSTM2A (V-set and transmembrane domain containing 2A)
- VWC2 (von Willebrand factor C domain containing 2)
- XKR4 (XK related 4)
